# sphingolipid delta-4 desaturase activity

Organism: Aspergillus nidulans FGSC A4
Source: Gene Ontology annotations
Aspect: molecular function
Evidence codes: IBA biological aspect of ancestor; IEA electronic annotation

Catalysis of the reaction: an N-acylsphinganine + 2 Fe(II)-[cytochrome b5] + O2 + 2 H+ = an N-acylsphing-4-enine + 2 Fe(III)-[cytochrome b5] + 2 H2O.

Genes annotated directly (2):
- ANIA_04405 (sphingolipid delta(4)-desaturase family protein): enables, IBA; IEA
- sur2 (sphingosine hydroxylase): enables, IBA

Identifier: GO:0042284
Synonyms: delta-4 sphingolipid desaturase activity
Parent terms: is a oxidoreductase activity, acting on paired donors, with oxidation of a pair of donors resulting in the reduction of molecular oxygen to two molecules of water
